absent teeth
Mus musculus, Mouse Genome Informatics, Mammalian Phenotype annotations of single-gene genotypes

absence of all of the bony structures of the upper and lower jaws used in mastication

Identifier: MP:0030610
Synonyms: anodontia; complete dental agenesis; complete tooth agenesis; edentulous; tooth aplasia; toothless
Parent terms: is a decreased tooth number

Genes whose perturbation gives this phenotype (16):
- Zzef1 (zinc finger, ZZ-type with EF hand domain 1): Zzef1<tm2.1(KOMP)Vlcg>/Zzef1<tm2.1(KOMP)Vlcg>
- Trp63 (transformation related protein 63): Trp63<tm2Brd>/Trp63<tm2Brd> PMID:10227293; Trp63<tm1Brd>/Trp63<tm1Brd> PMID:10227293
- Pax9 (paired box 9): Pax9<tm1Rbal>/Pax9<tm1Rbal> PMID:9732271
- Csf1 (colony stimulating factor 1 (macrophage)): Csf1<op>/Csf1<op> PMID:16823860; Csf1<op>/Csf1<op> PMID:1262696
- Tcirg1 (T cell, immune regulator 1, ATPase, H+ transporting, lysosomal V0 protein A3): Tcirg1<tm1Ypl>/Tcirg1<tm1Ypl> PMID:10581033; Tcirg1<oc>/Tcirg1<oc>; Tcirg1<tm1.2Ywd>/Tcirg1<tm1.2Ywd> PMID:19549681
- Bcorl1 (BCL6 co-repressor-like 1): Bcorl1<em1(IMPC)Tcp>/Y
- Myzap (myocardial zonula adherens protein): Myzap<em1(IMPC)J>/Myzap<em1(IMPC)J>
- Fgfr2 (fibroblast growth factor receptor 2): Fgfr2<tm3Dsn>/Fgfr2<tm3Dsn> PMID:11180951
- Amelx (amelogenin, X-linked): Amelx<em1(IMPC)Ccpcz>/Y; Amelx<em1(IMPC)Ccpcz>/Amelx<em1(IMPC)Ccpcz>
- Snx10 (sorting nexin 10): Snx10<em1Ael>/Snx10<em1Ael> PMID:32278070; Snx10<em2Ael>/Snx10<em2Ael> PMID:32278070
- Npepps (aminopeptidase puromycin sensitive): Npepps<em1(IMPC)Hmgu>/Npepps<em1(IMPC)Hmgu>
- Lrrk1 (leucine-rich repeat kinase 1): Lrrk1<tm1b(KOMP)Wtsi>/Lrrk1<tm1b(KOMP)Wtsi>
- Evc2 (EvC ciliary complex subunit 2): Evc2<em1(IMPC)Mbp>/Evc2<em1(IMPC)Mbp>
- Lef1 (lymphoid enhancer binding factor 1): Lef1<tm1Rug>/Lef1<tm1Rug> PMID:7958926
- Fos (Fos proto-oncogene, AP-1 transcription factor subunit): Fos<tm1Pa>/Fos<tm1Pa> PMID:11039731; Fos<tm1Wag>/Fos<tm1Wag> PMID:1465144; Fos<tm1Wag>/Fos<tm2(Fosl1)Wag> PMID:11069886
- Slc6a3 (solute carrier family 6 (neurotransmitter transporter, dopamine), member 3): Slc6a3<tm1b(KOMP)Wtsi>/Slc6a3<tm1b(KOMP)Wtsi>
